Organism: Homo sapiens
Source: Human Phenotype Ontology gene annotations

Genes with this phenotype in their diseases (2):
- SLC2A10 (solute carrier family 2 member 10): arterial tortuosity syndrome (OMIM:208050, 1/16)
- SMAD2 (SMAD family member 2): Loeys-Dietz syndrome 6 (OMIM:619656, 2/11)

Further genes annotated to more specific terms (1):
THSD1

Phenotype: Carotid artery dissection
A separation (dissection) of the layers of the carotid artery wall.
Identifier: HP:0012158
Parent terms: is a Abnormal carotid artery morphology
Child terms with annotated genes: Internal carotid artery dissection (1)
